Disease: organ system cancer
Species: Mus musculus
Database: Alliance of Genome Resources disease annotations
Description: A cancer that is classified based on the organ it starts in.
Identifier: DOID:0050686
Parent terms: is a cancer; is a Neoplasms by Site
Child terms with annotated genes: respiratory system cancer (565); immune system cancer (329); musculoskeletal system cancer (400); integumentary system cancer (74); head and neck cancer (86); breast cancer (537); endocrine gland cancer (977); peritoneum cancer (3); cardiovascular cancer (33); reproductive organ cancer (670); hematologic cancer (507); nervous system cancer (485); gastrointestinal system cancer (1178); urinary system cancer (397); thoracic cancer (2)
Further genes annotated only to more specific terms: 2368
Evidence codes: IEA electronic annotation

Associated genes (1):
- Il1r2 (interleukin 1 receptor, type II): implicated via orthology, IEA based on IL1R2 (Hsa)
